GO term: positive regulation of protein transport
Species: Caenorhabditis elegans
Database: Gene Ontology annotations
Description: Any process that activates or increases the frequency, rate or extent of the directed movement of a protein into, out of or within a cell, or between cells, by means of some agent such as a transporter or pore.
Identifier: GO:0051222
Synonyms: up regulation of protein transport; up-regulation of protein transport; upregulation of protein transport
Parent terms: is a positive regulation of transport; is a regulation of protein transport; is a positive regulation of protein localization; is a positive regulation of establishment of protein localization
Regulates: positively regulates protein transport
Child terms with annotated genes: positive regulation of protein secretion (10); positive regulation of intracellular protein transport (8); positive regulation of retrograde protein transport, ER to cytosol (1)
Aspect: biological process
Evidence codes: IEA electronic annotation; IGI genetic interaction

Genes annotated directly (2):
- unc-104 (Kinesin-like protein unc-104): involved in, IEA
- cdk-5 (Cyclin-dependent-like kinase 5): involved in, IGI with unc-104, dhc-1 (happens during larval development; occurs in DD neuron; occurs in dorsal body wall muscle; part of positive regulation of synapse assembly) PMID:21609829

Further genes annotated to more specific terms (18):
aak-2, aex-4, arf-6, asna-1, cnt-1, dkf-1, dpy-23, emb-9, F10C2.5, flp-2, frpr-18, glo-2, mig-14, pdf-1, plc-1, snpn-1, ulp-4, W09G3.8
